Phenotype: Female sexual dysfunction
Species: Homo sapiens
Database: Human Phenotype Ontology gene annotations
Description: A problem occurring during any phase of the female sexual response cycle that prevents the individual from experiencing satisfaction from the sexual activity
Identifier: HP:0030014
Parent terms: is a Abnormal female reproductive system physiology
Child terms with annotated genes: Female anorgasmia (1); Decreased female libido (4); Increased female libido (19)

Genes with this phenotype in their diseases (22):
- ABCD1 (ATP binding cassette subfamily D member 1): Adrenomyeloneuropathy (ORPHA:139399, frequent)
- CTSH (cathepsin H): Narcolepsy type 1 (ORPHA:2073, frequent)
- DNAJC6 (DnaJ heat shock protein family (Hsp40) member C6): Young-onset Parkinson disease (ORPHA:2828, occasional)
- HCRT (hypocretin neuropeptide precursor): Narcolepsy type 1 (ORPHA:2073, frequent)
- HLA-DQB1 (major histocompatibility complex, class II, DQ beta 1): Narcolepsy type 1 (ORPHA:2073, frequent)
- HLA-DRB1 (major histocompatibility complex, class II, DR beta 1): Narcolepsy type 1 (ORPHA:2073, frequent)
- HTRA2 (HtrA serine peptidase 2): Young-onset Parkinson disease (ORPHA:2828, occasional)
- LRRK2 (leucine rich repeat kinase 2): Young-onset Parkinson disease (ORPHA:2828, occasional)
- MOG (myelin oligodendrocyte glycoprotein): Narcolepsy type 1 (ORPHA:2073, frequent)
- P2RY11 (purinergic receptor P2Y11): Narcolepsy type 1 (ORPHA:2073, frequent)
- PARK7 (Parkinsonism associated deglycase): Young-onset Parkinson disease (ORPHA:2828, occasional)
- PINK1 (PTEN induced kinase 1): Young-onset Parkinson disease (ORPHA:2828, occasional)
- PODXL (podocalyxin like): Young-onset Parkinson disease (ORPHA:2828, occasional)
- PRKN (parkin RBR E3 ubiquitin protein ligase): Young-onset Parkinson disease (ORPHA:2828, occasional)
- RTN2 (reticulon 2): Autosomal dominant spastic paraplegia type 12 (ORPHA:100993, frequent)
- SNCA (synuclein alpha): Young-onset Parkinson disease (ORPHA:2828, occasional)
- SYNJ1 (synaptojanin 1): Young-onset Parkinson disease (ORPHA:2828, occasional)
- TNFSF4 (TNF superfamily member 4): Narcolepsy type 1 (ORPHA:2073, frequent)
- UBAP1 (ubiquitin associated protein 1): Autosomal dominant spastic paraplegia type 12 (ORPHA:100993, frequent)
- UCHL1 (ubiquitin C-terminal hydrolase L1): Young-onset Parkinson disease (ORPHA:2828, occasional)
- VPS13C (vacuolar protein sorting 13 homolog C): Young-onset Parkinson disease (ORPHA:2828, occasional)
- ZNF365 (zinc finger protein 365): Narcolepsy type 1 (ORPHA:2073, frequent)

Further genes annotated to more specific terms (24):
- FGF8 (fibroblast growth factor 8)
- SPRY4 (sprouty RTK signaling antagonist 4)
- MEN1 (menin 1)
- WDR11 (WD repeat domain 11)
- KISS1R (KISS1 receptor)
- FSHB (follicle stimulating hormone subunit beta)
- KISS1 (KiSS-1 metastasis suppressor)
- EMX2 (empty spiracles homeobox 2)
- GNRHR (gonadotropin releasing hormone receptor)
- TAC3 (tachykinin precursor 3)
- FGFR1 (fibroblast growth factor receptor 1)
- COQ2 (coenzyme Q2, polyprenyltransferase)
- GNRH1 (gonadotropin releasing hormone 1)
- NSMF (NMDA receptor synaptonuclear signaling and neuronal migration factor)
- TACR3 (tachykinin receptor 3)
- FGF17 (fibroblast growth factor 17)
- DUSP6 (dual specificity phosphatase 6)
- NHLH2 (nescient helix-loop-helix 2)
- HS6ST1 (heparan sulfate 6-O-sulfotransferase 1)
- CHD7 (chromodomain helicase DNA binding protein 7)
- AIP (AHR interacting HSP90 co-chaperone)
- CDH23 (cadherin related 23)
- PROKR2 (prokineticin receptor 2)
- PROK2 (prokineticin 2)
